Organism: Homo sapiens
Source: miEAA, GO Annotations indirect mature

microRNAs (97):
- hsa-miR-1-3p
- hsa-miR-101-3p
- hsa-miR-106a-5p
- hsa-miR-106b-5p
- hsa-miR-1178-3p
- hsa-miR-1247-3p
- hsa-miR-125a-3p
- hsa-miR-125a-5p
- hsa-miR-137-3p
- hsa-miR-142-5p
- hsa-miR-144-3p
- hsa-miR-1470
- hsa-miR-148b-5p
- hsa-miR-149-5p
- hsa-miR-151a-5p
- hsa-miR-153-5p
- hsa-miR-155-5p
- hsa-miR-16-1-3p
- hsa-miR-16-5p
- hsa-miR-17-5p
- hsa-miR-181a-5p
- hsa-miR-181b-5p
- hsa-miR-181c-5p
- hsa-miR-181d-5p
- hsa-miR-186-5p
- hsa-miR-192-5p
- hsa-miR-193b-3p
- hsa-miR-1976
- hsa-miR-20a-5p
- hsa-miR-20b-5p
- hsa-miR-215-3p
- hsa-miR-215-5p
- hsa-miR-216b-3p
- hsa-miR-218-5p
- hsa-miR-26b-5p
- hsa-miR-30a-5p
- hsa-miR-30b-5p
- hsa-miR-30c-5p
- hsa-miR-30d-5p
- hsa-miR-30e-5p
- hsa-miR-3123
- hsa-miR-3137
- hsa-miR-320a-3p
- hsa-miR-331-3p
- hsa-miR-335-5p
- hsa-miR-3609
- hsa-miR-3658
- hsa-miR-369-3p
- hsa-miR-371a-5p
- hsa-miR-371b-5p
- hsa-miR-372-5p
- hsa-miR-373-5p
- hsa-miR-374c-5p
- hsa-miR-377-3p
- hsa-miR-378a-5p
- hsa-miR-3925-5p
- hsa-miR-3934-5p
- hsa-miR-3976
- hsa-miR-4262
- hsa-miR-4279
- hsa-miR-4469
- hsa-miR-4662a-3p
- hsa-miR-4667-3p
- hsa-miR-4684-3p
- hsa-miR-4709-5p
- hsa-miR-4722-3p
- hsa-miR-4796-3p
- hsa-miR-484
- hsa-miR-498-5p
- hsa-miR-5003-5p
- hsa-miR-510-5p
- hsa-miR-5193
- hsa-miR-519d-3p
- hsa-miR-520a-3p
- hsa-miR-526b-3p
- hsa-miR-548ah-5p
- hsa-miR-5590-3p
- hsa-miR-577
- hsa-miR-615-3p
- hsa-miR-616-5p
- hsa-miR-6507-5p
- hsa-miR-655-3p
- hsa-miR-6727-3p
- hsa-miR-6747-3p
- hsa-miR-6749-3p
- hsa-miR-6777-3p
- hsa-miR-6778-3p
- hsa-miR-6790-3p
- hsa-miR-6801-3p
- hsa-miR-6810-3p
- hsa-miR-6821-3p
- hsa-miR-744-3p
- hsa-miR-764
- hsa-miR-769-5p
- hsa-miR-93-3p
- hsa-miR-93-5p
- hsa-miR-99a-5p

microRNA set: actin filament network formation (GO:0051639)
